Transcription factor: MAFK (MAF bZIP transcription factor K)
Species: Homo sapiens
Database: ChEA3 tissue library, brain
Content: genes co-expressed with the factor in samples of this tissue

Co-expressed genes (300):
FKBP8, GRK2, CEP170B, GIT1, MINK1, MAP3K10, HCN2, DGKZ, ITPK1, KIFC2, TLE5, AGAP3, INF2, ABHD8, NBL1, RPS6KA4, BRSK1, EEF1A2, PIP5K1C, PNPLA6, SH3GLB2, GAS2L1, SCAF1, TOM1L2, TNK2,
ARHGAP23, PRKAR1B, KLC2, PPP1R12C, SEPTIN5, JADE2, FOXO4, NHERF2, ZBTB47, PLEKHM2, DNAJB2, PSD, MAPK8IP1, SLC22A17, BSG, NCS1, JPH3, ANAPC2, CLIP2, ASPNAT, MAPK8IP3, ADORA1, FURIN, PPP1R9B, FBXL16,
OGFR, DMTN, CAMTA2, PFKP, IGSF8, PDZD4, SYNPO, LYNX1, TNFSF12, PTPA, DPP7, SIRPA, TESK1, SNPH, KNDC1, TPPP, HR, ZER1, GRINA, KCNAB2, AJM1, GSK3A, SUN2, MGLL, RUNDC3A,
GDI1, NSMF, ADGRB2, EVI5L, LMTK3, KCNJ9, PACSIN1, DVL1, PPP6R1, BTBD2, MAPRE3, UNC5A, PANX2, DLG4, ARHGEF4, IQSEC2, MTSS2, CLPTM1, CLSTN1, SLC25A23, NDRG1, TMEM59L, CDK18, LMTK1, LGI3,
MEF2D, COBL, LY6E, ADAP1, ABCA2, ZBTB4, WBP2, INTS1, ASPHD1, ZNF358, TOLLIP, FBXO41, RHOB, SYN1, DIRAS1, JPH4, KIF1C, SNCB, SCAMP5, BEGAIN, FAIM2, PHYHIP, BIN1, ITM2C, ARHGDIA,
NCDN, CNTNAP1, ABTB1, CA11, GNAO1, RP5-1187M17.10, PPP2R5B, SBF1, CPLX1, ARF3, ST6GALNAC6, STX1A, AP2M1, ATP1A1, KCNH3, NAPA, RUSC2, AC255361.1, PRNP, NOXA1, PRRT1, CEND1, CBX7, YPEL3, SLC17A7,
SPRYD3, IQSEC3, DNM1, NRGN, ICAM5, BHLHE40, USF2, DNAJC5, SRCIN1, GPR162, THRA, CAPNS1, MAPK8IP2, PPFIA3, NEURL1, MAPK3, MAP4, IQSEC1, CTSD, APBB1, DLGAP3, IRF2BP1, RAB11FIP5, PPP2R2C, TMEM151A,
NPTXR, ATN1, SYNGR1, KLHDC3, VWA5B2, ATP13A2, RUSF1, STX1B, CLIP3, ARHGEF25, EPHB6, BCL2L2, ADGRL1, APLP1, PALM, SLC8A2, ARHGDIG, ACADVL, MLLT6, RAB3A, CPLX2, NCOR2, ACAP3, PNMA8B, MGAT5B,
RAP1GAP, TNS2, GOLGA7B, TMEM259, SLC6A17, GRIN1, B3GAT1, TP53INP2, PRKCG, ADAM11, SYP, ALDOA, RAPGEFL1, ADRA1B, SHISA4, ATXN7L3, CSRP1, CAMK2B, PTGDS, ABR, KIF1A, CLSTN3, NGEF, SYT7, TMEM151B,
ARHGEF2, TICAM1, DDN, CABP1, FAM163B, NFIX, MLF2, SLC6A7, TMCC2, NYAP1, NR1D1, KCNJ4, PITPNM2, KCNC3, CASKIN1, CAMKK1, PRKACA, MBOAT7, NRXN2, ZC3H7B, SCN1B, HID1, CLUH, FBXO44, RHBDL1,
SSH3, RPH3A, CTIF, SPATA20, AGAP2, GNB1, PLCH2, FXYD1, ATP2A2, MT-ND2, OGDHL, ELFN2, AIFM3, GABBR1, SNRNP70, DCTN1, TAOK2, ENTPD6, NACC1, TTBK1, PITPNM3, THY1, STXBP1, SHISA7, SFXN3,
KIF5A, EXTL1, ROGDI, SV2A, PLXND1, NDRG2, HIP1R, ITPKA, PRKCZ, HDAC5, FAM131B, LIMK1, SLC6A1, ATP1A3, MTCH1, CACNB1, ZMIZ2, CIC, ACO2, MT-ND3, HPCAL1, PNCK, TMEM240, ABCA3, EPHX1
